Compound: TOLBUTAMIDE
Species: Homo sapiens
Database: Probes & Drugs

Targets (13):
- ABCC8 (ATP binding cassette subfamily C member 8): blocker; drug target
- ABCC9 (ATP binding cassette subfamily C member 9): blocker
- ALB (albumin): biochemical pActivity 5.22
- ALDH1A1 (aldehyde dehydrogenase 1 family member A1): biochemical pActivity 4.4
- CHRM1 (cholinergic receptor muscarinic 1): biochemical pActivity 7.55
- CYP2C9 (cytochrome P450 family 2 subfamily C member 9): biochemical pActivity 6.38
- KCNJ1 (potassium inwardly rectifying channel subfamily J member 1): inhibitor
- KCNJ11 (potassium inwardly rectifying channel subfamily J member 11): inhibitor, antagonist; biochemical pActivity 4.5
- KCNJ8 (potassium inwardly rectifying channel subfamily J member 8): inhibitor
- LEF: biochemical pActivity 5.4
- LMNA (lamin A/C): biochemical pActivity 6.65
- SLC22A6 (solute carrier family 22 member 6): cellular pActivity 4.26
- TSHR (thyroid stimulating hormone receptor): biochemical pActivity 4.4
